# Apical cytoplasm

Organism: Homo sapiens
Source: Enrichr library Jensen COMPARTMENTS
Set type: proteins located in a subcellular compartment
Resource: http://compartments.jensenlab.org/

Genes (122):
A2M A4GALT ABCA12 ADAM33 AKAP4 ANXA4 AQP1 AQP11 AQP2 AQP3 AQP5 AQP6 AQP7 AQP9 AREG ATP8B1 AVP BHLHA15 CBLIF CCDC39 CCDC40 CCNJ CCNO CCSAP CD164
CD79A CEACAM5 CFTR CHGA CHIA CLCN2 CNTN1 CUBN DHRS9 DMBT1 DNM2 DPEP1 DPP4 DUS4L DYNC2H1 DYNC2LI1 EEA1 ELAC1 ENPP3 EPM2A ERBB4 ESR1 EXOC3 EXOC4 EXOC6
EZR FCGRT FOXP2 G6PC1 GAST GNAT3 GOSR1 GP2 HDGF HES3 HOXA1 ITPR2 JCHAIN KIF16B KLK1 KLK4 KRT19 KRT7 KTN1 LGALS3 LRP2 LYZ MAN2C1 MCIDAS MGAM
MIA3 MIMT1 MIR155HG MME MUC1 MYO5B NKD2 PCM1 PGP PIGR PNLIP PPY PRL PYY RAB11A RAB11FIP1 RAB11FIP2 RAB11FIP5 RAB17 RAB25 RAB26 RAB3D RAB4A RAB5A RAP2A
RAP2C SCGB1A1 SH3PXD2B SHBG SLC12A2 SLC22A6 SLC26A4 SLC30A4 SLC38A2 SLC41A1 SLC4A9 SLC9A3 SOAT2 STH SYT3 TECR TF TFRC TG TGOLN2 TPD52 XK
